# ZNF558 (zinc finger protein 558)

Organism: Homo sapiens
Source: TransmiR v3, ChIP-seq

Level 1: binding at a predicted promoter (37):
- hsa-mir-1914
- hsa-mir-3921
- hsa-mir-6835
- hsa-mir-4793
- hsa-mir-2467
- hsa-mir-1302-3
- hsa-mir-6789
- hsa-mir-626
- hsa-mir-1233-1
- hsa-mir-4804
- hsa-mir-6728
- hsa-mir-4751
- hsa-mir-4441
- hsa-mir-4485
- hsa-mir-3616
- hsa-mir-26a-1
- hsa-mir-3677
- hsa-mir-4440
- hsa-mir-647
- hsa-mir-6815
- hsa-mir-340
- hsa-mir-1227
- hsa-mir-940
- hsa-mir-7161
- hsa-mir-486-1
- hsa-mir-12136
- hsa-mir-7-3
- hsa-mir-12122
- hsa-mir-3913-1
- hsa-mir-4503
- hsa-mir-3913-2
- hsa-mir-5093
- hsa-mir-6859-2
- hsa-mir-4520-2
- hsa-mir-153-1
- hsa-mir-5696
- hsa-mir-1302-10

Level 2: binding at a promoter supported by high-throughput data (35):
- hsa-mir-1253
- hsa-mir-1292
- hsa-mir-2909
- hsa-mir-3115
- hsa-mir-3121
- hsa-mir-3163
- hsa-mir-3179-1
- hsa-mir-3179-4
- hsa-mir-320a
- hsa-mir-3662
- hsa-mir-3680-1
- hsa-mir-4727
- hsa-mir-4774
- hsa-mir-4786
- hsa-mir-491
- hsa-mir-499a
- hsa-mir-5000
- hsa-mir-5001
- hsa-mir-558
- hsa-mir-579
- hsa-mir-591
- hsa-mir-6070
- hsa-mir-6512
- hsa-mir-6514
- hsa-mir-6516
- hsa-mir-6752
- hsa-mir-6759
- hsa-mir-6780a
- hsa-mir-6843
- hsa-mir-6859-3
- hsa-mir-6862-1
- hsa-mir-6862-2
- hsa-mir-7111
- hsa-mir-762
- hsa-mir-877
